Set: Adiposis dolorosa
Species: Homo sapiens
Database: Enrichr library Rare Diseases AutoRIF Gene Lists
Set type: genes associated with a disease
Resource: https://amp.pharm.mssm.edu/geneshot/

Genes (20):
- POMC (proopiomelanocortin)
- TTPA (alpha tocopherol transfer protein)
- BCR (BCR activator of RhoGEF and GTPase)
- CPZ (carboxypeptidase Z)
- GALE (UDP-galactose-4-epimerase)
- AGPAT2 (1-acylglycerol-3-phosphate O-acyltransferase 2)
- ARC (activity regulated cytoskeleton associated protein)
- TNF (tumor necrosis factor)
- FBN1 (fibrillin 1)
- CTNS (cystinosin, lysosomal cystine transporter)
- VIP (vasoactive intestinal peptide)
- NPY (neuropeptide Y)
- BANF1 (barrier to autointegration nuclear assembly factor 1)
- BAD (BCL2 associated agonist of cell death)
- PSMB8 (proteasome 20S subunit beta 8)
- PRKN (parkin RBR E3 ubiquitin protein ligase)
- CIDEC (cell death inducing DFFA like effector c)
- GHRH (growth hormone releasing hormone)
- VWF (von Willebrand factor)
- AKT2 (AKT serine/threonine kinase 2)
